chemical compound accumulation: abnormal (arginine)
Saccharomyces cerevisiae S288C, Saccharomyces Genome Database phenotype annotations

Parent terms: is a chemical compound accumulation: abnormal

Genes whose perturbation gives this phenotype (2):
- VSB1 (Vsb1p): null, classical genetics, increased accumulation of cytosolic arginine, and reduced vacuolar accumulation, measured using a tw PMID:32776922
- YPQ2 (Ypq2p): null, classical genetics, nitrogen starvation, N-starvation induced mobilization of stored arginine is lacking in the null mutant, and intracellula PMID:32776922
